microRNA set: adenylate cyclase-activating adrenergic receptor signaling pathway involved in cardiac muscle relaxation (GO:0086030)
Species: Mus musculus
Database: miEAA, GO Annotations indirect mature

microRNAs (1):
- mmu-miR-7b-5p
